# spinocerebellar ataxia 27A

Organism: Rattus norvegicus
Source: Rat Genome Database disease ontology annotations
Evidence codes: ISO sequence orthology; ISS sequence or structural similarity

An autosomal dominant cerebellar ataxia that is characterized by general cerebellar dysfunction manifest as gait disturbances, ataxia, tremor, dysarthria, and gaze-evoked nystagmus and has material basis in heterozygous mutation in the FGF14 gene on chromosome 13q33. Some patients have heterozygous deletions of chromosome 13q33 affecting the FGF14 and ITGBL1 genes, which may thus be considered a contiguous gene deletion syndrome.

Genes annotated directly (1):
- Fgf14 (fibroblast growth factor 14): ISO from OMIM; ISO from ClinVar PMID:15470364; ISO from CTD PMID:26089778; 1 more

Identifier: DOID:0050976
Synonyms: autosomal dominant cerebellar ataxia, FGF14-related; congenital nystagmus 4; congenital nystagmus 4, autosomal dominant; NYS4; SCA27A; spinocerebellar ataxia type 27
Parent terms: is a autosomal dominant cerebellar ataxia; is a congenital nystagmus
